# cfa-miR-660

Organism: Canis lupus familiaris
Source: miRDB v6.0
Method: targets predicted by MirTarget, scored from 50 to 100; a score above 80 is most likely real

Predicted targets, score 80 to 90 (20):
- ADAM12 (ADAM metallopeptidase domain 12)
- BAG5 (BAG cochaperone 5)
- CAMKK2 (calcium/calmodulin dependent protein kinase kinase 2)
- CYP2R1 (cytochrome P450 family 2 subfamily R member 1)
- DNAAF5 (dynein axonemal assembly factor 5)
- DR1 (down-regulator of transcription 1)
- ELAPOR2 (endosome-lysosome associated apoptosis and autophagy regulator family member 2)
- ENPP5 (ectonucleotide pyrophosphatase/phosphodiesterase family member 5)
- GPATCH2 (G-patch domain containing 2)
- HNRNPU (heterogeneous nuclear ribonucleoprotein U)
- LRRC8B (leucine rich repeat containing 8 VRAC subunit B)
- LZIC (leucine zipper and CTNNBIP1 domain containing)
- PCDH9 (protocadherin 9)
- POLR2M (RNA polymerase II subunit M)
- RAB27B (RAB27B, member RAS oncogene family)
- SIMC1 (SUMO interacting motifs containing 1)
- SPMIP2 (sperm microtubule inner protein 2)
- TNFSF8 (TNF superfamily member 8)
- TRAM1L1 (translocation associated membrane protein 1 like 1)
- USP53 (ubiquitin specific peptidase 53)

Predicted targets, score 90 to 100 (8):
- AMMECR1L (AMMECR1 like)
- ARHGAP36 (Rho GTPase activating protein 36)
- CDH13 (cadherin 13)
- HIPK1 (homeodomain interacting protein kinase 1)
- IRS1 (insulin receptor substrate 1)
- JPH1 (junctophilin 1)
- PRKN (parkin RBR E3 ubiquitin protein ligase)
- RRAGC (Ras related GTP binding C)

Transcript models since retired from RefSeq, score 80 or more (45):
XM_846410, XM_005630631, XM_014111355, XM_014118542, XM_014118546, XM_014118544, XM_005627415, XM_014118547, XM_005640003, XM_014116133, XM_014107895, XM_014106959, XM_014117718, XM_005638731, XM_014118541, XM_005630629, XM_005618875, XM_005630632, XM_005636204, XM_014110974, XM_005635637, XM_014109703, XM_014118540, XM_014113922, XM_858670,
XM_014118548, XM_014118536, XM_005634662, XM_005615385, XM_014118543, XM_014111664, XM_005639913, XM_005623202, XM_014122351, XM_014118538, XM_005638728, XM_005639420, XM_858757, XM_005630630, XM_014116166, XM_005631391, XM_005638725, XM_014118487, XM_005631392, XM_005639324
